# deoxyadenosine kinase activity

Organism: Macaca mulatta
Source: Gene Ontology annotations
Aspect: molecular function
Evidence codes: IBA biological aspect of ancestor; IEA electronic annotation

Catalysis of the reaction: 2'-deoxyadenosine + ATP = ADP + dAMP + 2 H+.

Genes annotated directly (4):
- DGUOK (deoxyguanosine kinase): enables, IEA; IBA
- DCK (deoxycytidine kinase): enables, IEA; IBA
- ADK (adenosine kinase): enables, IEA
- TK2 (thymidine kinase 2): enables, IBA

Identifier: GO:0004136
Parent terms: is a deoxynucleoside kinase activity
